# ESTRAGOLE

Organism: Homo sapiens
Source: Probes & Drugs

Targets (6):
- TSHR (thyroid stimulating hormone receptor): biochemical pActivity 4.9
- CYP3A4 (cytochrome P450 family 3 subfamily A member 4): biochemical pActivity 4.9
- ALOX15 (arachidonate 15-lipoxygenase): biochemical pActivity 4.5
- TP53 (tumor protein p53): biochemical pActivity 6.2
- ALDH1A1 (aldehyde dehydrogenase 1 family member A1): biochemical pActivity 4.45
- ALOX12 (arachidonate 12-lipoxygenase, 12S type): biochemical pActivity 4.95
